pyridoxal 5'-phosphate biosynthetic process
Candidozyma auris, Gene Ontology annotations

The chemical reactions and pathways resulting in the formation of pyridoxal phosphate, pyridoxal phosphorylated at the hydroxymethyl group of C-5, the active form of vitamin B6.

Identifier: GO:0042823
Synonyms: active vitamin B6 biosynthesis; active vitamin B6 biosynthetic process; pyridoxal phosphate anabolism; pyridoxal phosphate biosynthesis; pyridoxal phosphate formation; pyridoxal phosphate synthesis
Parent terms: is a vitamin B6 biosynthetic process; is a pyridoxal 5'-phosphate metabolic process; is a aldehyde biosynthetic process; is a organophosphate biosynthetic process
Child terms with annotated genes: pyridoxal 5'-phosphate salvage (4)
Aspect: biological process
Evidence codes: IEA electronic annotation

Genes annotated directly (3):
- CJI97_000064: acts upstream of or within, IEA
- B9J08_000057: acts upstream of or within, IEA
- B9J08_000058: acts upstream of or within, IEA

Further genes annotated to more specific terms (4):
B9J08_005378, CJI97_005461, CJI97_002488, B9J08_001827
